ZNF280C (Homo sapiens): relations recorded in MSigDB transcription factor motif sets

ZNF280C has its expression controlled by FOXO4; HSF1; LEF1.